Term: atrial fibrillation
Species: Homo sapiens
Database: DISEASES (Jensen lab), experiments channel; confidence from 1 to 5
Description: A heart conduction disease that is characterized by uncoordinated electrical activity in the heart's upper chambers (the atria), which causes the heartbeat to become fast and irregular and has symptoms palpitations, weakness, fatigue, lightheadedness, dizziness, confusion, shortness of breath and chest pain.
Identifier: DOID:0060224
Synonyms: A-fib; AFib; atrial fibrillations; auricular fibrillation; auricular fibrillations; persistent atrial fibrillation
Parent terms: is a heart conduction disease; is a Cardiac Arrhythmias

Genes annotated directly: confidence 1, TIGA (289):
AAK1, ABCA3, ABCB9, ABHD17C, ACVR2B, ADAP1, ADGRD2, AGBL4, AGRN, AKIRIN1, ALPK1, ANKHD1, APOLD1, ARHGAP26, ARMH3, ATP1B2, ATP6V0A2, ATP6V1F, ATP9B, ATXN7L1, BBIP1, BDH2, BEND5, BICRA, BLK,
BLOC1S1, BPI, BRICD5, C10orf71, C1orf159, C1orf185, C5orf47, CALHM2, CALU, CASKIN1, CATSPER3, CCDC136, CCDC187, CCDC62, CCDC7, CCDC92, CD63, CDC27, CDC42, CDHR3, CDKN1B, CDKN2C, CELA3A, CELA3B, CEMIP,
CEP19, CEP20, CGNL1, CISD2, CKS1B, COG5, COPS4, COX19, CPEB4, CRAMP1, CREBL2, CREBRF, CRK, CTNNA3, CTPS1, CTSB, CUL4A, CUX2, CYSTM1, CYTH1, DAPK2, DCAF4, DCBLD1, DCK, DDX47,
DEFB134, DEFB135, DEFB136, DEMA1, DENR, DMTN, DNAAF5, DNAH10, DNASE1L2, DRGX, E4F1, ECI1, EHD2, ELK4, ELOVL3, EPS15, EXOG, EXT1, EYA4, F10, F7, FAF1, FBLIM1, FBN2, FBRSL1,
FBXL22, FDFT1, FGF8, FLAD1, FLNC, FRMD4B, FRRS1, GALNT9, GARIN1A, GARIN1B, GATA4, GBF1, GDF11, GET4, GJA9, GJB7, GLT8D2, GOPC, GOSR2, GPR19, GPR22, GRK3, GRM4, GRSF1, HBEGF,
HBP1, HCAR1, HCFC2, HDGFL1, HERC1, HES4, HIP1R, HMGA1, HSPG2, HTR1E, IFT140, INPP5K, ISG15, ISOC1, ITGA7, JPT2, KANSL1, KCNIP2, KCP, KDM3A, KIAA1755, KLF12, KLHL17, LAMP1, LHX3,
LIN54, LMOD3, LRCOL1, MANBA, MAPK8IP3, MAPT, MBD5, MED30, MEX3C, MICU2, MLLT3, MLST8, MOB1B, MSL2, MYCBP, MYH11, MYO18B, MYO1C, MYOT, MYZAP, NCOR2, NDE1, NEK6, NFATC1, NFYB,
NLGN2, NOC2L, NOLC1, NPM3, NR5A1, NSG2, NUDT3, NUP98, OGA, OPN1SW, OR10P1, OR2AP1, ORC4, OSBPL9, P2RX2, PAK2, PALMD, PCBD2, PCID2, PDCD11, PDCD4, PERM1, PEX1, PFDN1, PGAP2,
PGP, PIGX, PITX1, PITX3, PKD1, PLEKHN1, PM20D1, POLE, POLR2M, PPIF, PPP2R3A, PPRC1, PRKAR2B, PROZ, PSMB7, PSMD3, QSOX2, RAB26, RASSF8, RBM20, RBM48, RBP7, RDH5, REEP1, RFLNA,
RHBDL2, RHOG, RNF223, RNPS1, RPRD1B, RPRML, RRAGC, SAMD11, SAMD12, SARNP, SAT2, SCMH1, SEC31A, SHC1, SLC24A2, SLC27A6, SLC2A9, SLC4A9, SLFNL1, SMAD4, SMAD5, SMIM29, SMIM32, SORL1, SPEM1,
SPEM2, SPEN, SPMIP1, SPON1, SPPL2C, STH, STIM1, SUN1, SYPL1, TBX3, TCF12, TGM2, THAP9, TIMP2, TLE3, TMEM204, TMEM250, TMEM273, TMT1B, TRAF7, TRPC7, UBE2D3, UBE2Q1, UBE4B, UQCRHL,
USP3, USP36, VPS37B, WDR1, XXYLT1, YWHAE, ZBTB17, ZDHHC20, ZFAT, ZFYVE1, ZMIZ1, ZNF462, ZNF541, ZNF664

Genes annotated directly: confidence 2, TIGA (277):
ABCB8, ABHD10, ACP6, ADAR, ADIPOR1, ADORA1, AGAP5, AGO2, AKAP6, ANXA13, ANXA4, AOC1, AOPEP, AQP10, ARHGAP10, ARHGAP32, ARHGAP44, ARNT2, ARSJ, ASAH1, ASIC3, ASPRV1, ASXL2, ATG9B, ATP5F1B,
ATP8B2, ATXN1, BAZ1A, BAZ2A, BCL2L2, BCL2L2-PABPN1, BEST3, BHLHE41, BNIP1, BRD8, CALHM1, CAMK2D, CAND2, CASQ2, CASZ1, CAV1, CAV2, CCDC141, CCT2, CD68, CDC23, CDK5, CDK6, CDKN1A, CEP68,
CEP85L, CFAP299, CFL2, CGA, CHRNA1, CHRNB1, CLIC6, CMTM5, CPNE5, CREB5, CTIF, CYB5R1, DDX20, DEK, DGKB, DNAJC12, DNM1L, DOK2, DPF3, DYM, EFS, EIF4A1, ENPEP, EPHA3, ERBB4,
ESR2, FAM133B, FAM13B, FBP1, FBXO32, FGF11, FGF17, FGF5, FILIP1, FKBP7, FLI1, FRS2, FXR2, GATA5, GFER, GJA5, GJA8, GMCL1, GMPR, GNB4, GORAB, GSDMA, GSDMB, GTF2I, GTF2IRD1,
GTF2IRD2, GYPC, HAND2, HCN4, HERC4, HS3ST6, HSD17B6, IGF1R, IKZF3, IL25, IL6R, INKA2, IQSEC1, IRF2BPL, JMJD1C, KCND3, KCNH2, KCNJ1, KCNJ5, KCNJ5-AS1, KCNN2, KCNN3, KDM1B, KIF20A, KIF3C,
KLHL38, LRIG1, LRMDA, LRRC10, LRRC37A2, LRRC3C, LRRC74A, MAIP1, MEIOB, MFN1, MICAL3, MPDU1, MROH9, MSRB1, MXD1, MYH6, MYH7, MYOCD, MYOG, MYOZ1, NACA, NAV2, NCF1, NDUFB10, NEBL,
NEO1, NEURL1, NGDN, NHERF2, NHLH2, NHLRC1, NKX2-5, NME5, NOS3, NOXO1, NPAS3, NPM2, NPW, NR3C1, NR3C2, NSF, NTAQ1, NTHL1, NTMT2, NUCKS1, ORMDL3, PABPN1, PBXIP1, PCM1, PEX14,
PEX26, PHLDB2, PITX2, PJVK, PKD2L2, PKP2, PLCXD2, PLEKHA3, PLN, PMVK, POLR2A, PPFIA4, PPP1R3E, PRDM8, PRIM1, PRKRA, PRRX1, PTGES3, PTK2, PYGO2, RAB10, RAB1A, RAB29, RAB3IP, RAB44,
REC114, REEP3, RGS6, RNF151, RPL32, RPL3L, RPS2, RUNX1, SCN10A, SCN11A, SCN5A, SCRG1, SEC24C, SENP3, SH3PXD2A, SHBG, SHE, SIRT1, SLC1A4, SLC22A17, SLC25A26, SLC35F1, SLC35G6, SLC41A1, SLC45A3,
SLC4A2, SLC9B1, SLC9B2, SLCO4A1, SLIT3, SMAD7, SNRNP27, SNX6, SOX15, SOX5, SPATS2L, SPEM3, SRSF3, SSPN, STC2, SYNE2, SYNGR3, SYNPO2L, TAB2, TBL3, TBX5, TDRD10, THRB, THTPA, TMEM102,
TMEM183A, TMEM40, TNFSF12, TNFSF13, TP53AIP1, TPMT, TRIL, TSC2, TTN, TUBA8, USP18, USP34, USP54, UST, VANGL1, WIPF1, WNT3, WNT8A, WNT9B, XPO1, XPO7, YARS2, ZBTB4, ZFHX3, ZNF292,
ZNF598, ZPBP2
